congenital hydrocephalus 4
Drosophila melanogaster, Alliance of Genome Resources disease annotations

A congenital hydrocephalus that has material basis in heterozygous mutation in the TRIM71 gene on chromosome 3p22.

Identifier: DOID:0070685
Synonyms: Congenital Communicating Hydrocephalus 1; HYC4; HYDCC1; TRIM71-RELATED CONDITION
Parent terms: is a autosomal dominant disease; is a congenital hydrocephalus; is a communicating hydrocephalus
Evidence codes: IEA electronic annotation

Associated genes (1):
- wech (wech): implicated via orthology, IEA based on TRIM71 (Hsa)
